GAD Gene-Disease Associations
Organism: Homo sapiens
Source: Harmonizome
Gene-disease associations curated from genetic association studies

## adenoma; rectal neoplasms
disease cluster belonging to disease group cancer (Genetic Association Database)
Genes: GSTM1, GSTT1

## embryo selection
disease cluster belonging to disease group reproduction (Genetic Association Database)
Genes: MTHFR, MTR, MTRR, TCN1

## traps; pericarditis;
disease cluster belonging to disease group cardiovascular (Genetic Association Database)
Genes: TNFRSF1A

## cystic fibrosis; infertility, male
disease cluster belonging to disease group other (Genetic Association Database)
Genes: CFTR

## bronchial hyperreactivity; cough; coughing; hypersensitivity
disease cluster belonging to disease group unknown (Genetic Association Database)
Genes: ADRB2

## eating behavior disinhibition
disease cluster belonging to disease group metabolic (Genetic Association Database)
Genes: TAS2R38

## gastric cardia carcinoma
Genes: XRCC1

## eunatremic and dysnatremic subjects
disease cluster belonging to disease group other (Genetic Association Database)
Genes: AVPR2

## aminoaciduria; glucosuria
disease cluster belonging to disease group unknown (Genetic Association Database)
Genes: HNF1A

## mpo-anca+ vasculitis
disease cluster belonging to disease group other (Genetic Association Database)
Genes: ITGB2

## lorazepam pharmacokinetics
disease cluster belonging to disease group pharmacogenomic (Genetic Association Database)
Genes: UGT2B15

## kallmann syndrome
OMIM mapping confirmed by DO. [SN]. (Human Disease Ontology, DOID_3614)
Genes: ANOS1, FGFR1, PROK2, PROKR2

## glycoproteins
Genes: CHI3L1

## infertility, male; varicocele
disease cluster belonging to disease group reproduction (Genetic Association Database)
Genes: GSTM1, GSTT1, NQO1, SOD2

## fractures
Genes: COL1A2, LRP5

## jaw, edentulous
Genes: IL1RN

## ductus arteriosus, patent
Genes: MYH11

## gingival overgrowth
Genes: IL6, MMP3, SPARC, TGFB1

## nnal-glucuronidating activities
disease cluster belonging to disease group other (Genetic Association Database)
Genes: UGT1A4, UGT2B7

## nasopharyngeal angiofibroma
disease cluster belonging to disease group cancer (Genetic Association Database)
Genes: APC

## lansoprazole phamacokinetics
disease cluster belonging to disease group pharmacogenomic (Genetic Association Database)
Genes: CYP2C19, CYP3A4

## lymphocyte subset counts in neonates
disease cluster belonging to disease group immune (Genetic Association Database)
Genes: IGF1

## adenomatous polyposis coli; adenomatous polyps
disease cluster belonging to disease group cancer (Genetic Association Database)
Genes: MUTYH

## macroangiopathy
Genes: CETP, LPL

## amenorrhea; hypogonadism; hypothalamic diseases
disease cluster belonging to disease group reproduction (Genetic Association Database)
Genes: ANOS1, FGFR1, GNRHR, PROKR2

## measles
A viral infectious disease that results_in infection located_in skin, has_material_basis_in Measles virus, which is transmitted_by contact with oronasal secretions, or semen of an infected person. The infection has_symptom fever, has_symptom cough, has_symptom coryza, has_symptom conjunctivitis, and has_symptom maculopapular, erythematous rash. (Human Disease Ontology, DOID_8622)
Genes: HLA-B, HLA-DPA1, HLA-DPB1, HLA-DQA1, HLA-DRB1, TAP1

## mixed polyneuropathy
Genes: TTR

## osteopetrosis
An osteosclerosis that has_material_basis_in lack of bone resorption which results_in abnormally hard and brittle bones. (Human Disease Ontology, DOID_13533)
Genes: TCIRG1

## polycystic kidney disease 1
disease cluster belonging to disease group renal (Genetic Association Database)
Genes: PKD1

## batten disease
Genes: CLN3

